Organism: Homo sapiens
Source: Probes & Drugs

Targets (67):
- AAK1 (AP2 associated kinase 1): inhibitor; biochemical pActivity 6.14
- ABL1 (ABL proto-oncogene 1, non-receptor tyrosine kinase): inhibitor; biochemical pActivity 5.95
- ABL2 (ABL proto-oncogene 2, non-receptor tyrosine kinase): inhibitor; biochemical pActivity 6.14
- AURKA (aurora kinase A): inhibitor; biochemical pActivity 6.03
- BCR (BCR activator of RhoGEF and GTPase): inhibitor; biochemical pActivity 6.18
- BMP2K (BMP2 inducible kinase): inhibitor; biochemical pActivity 6.28
- BTK (Bruton tyrosine kinase): inhibitor; biochemical pActivity 6.07
- BUB1 (BUB1 mitotic checkpoint serine/threonine kinase): inhibitor; biochemical pActivity 5.78
- CAMKK2 (calcium/calmodulin dependent protein kinase kinase 2): inhibitor; biochemical pActivity 6.03
- CDK7 (cyclin dependent kinase 7): inhibitor; biochemical pActivity 6.51
- CDKL5 (cyclin dependent kinase like 5): inhibitor; biochemical pActivity 5.82
- CHEK1 (checkpoint kinase 1): inhibitor; biochemical pActivity 5.76
- CIT (citron rho-interacting serine/threonine kinase): inhibitor; biochemical pActivity 6.05
- CLK1 (CDC like kinase 1): inhibitor; biochemical pActivity 6.24
- CLK4 (CDC like kinase 4): inhibitor; biochemical pActivity 6.16
- CSK (C-terminal Src kinase): inhibitor; biochemical pActivity 6.05
- CSNK1A1 (casein kinase 1 alpha 1): inhibitor; biochemical pActivity 6.8
- CSNK1D (casein kinase 1 delta): inhibitor; biochemical pActivity 7.6
- CSNK1E (casein kinase 1 epsilon): inhibitor; biochemical pActivity 7.11
- CSNK2A1 (casein kinase 2 alpha 1): inhibitor; biochemical pActivity 5.97
- CSNK2A2 (casein kinase 2 alpha 2): inhibitor; biochemical pActivity 5.85
- CSNK2A3 (casein kinase 2 alpha 3): inhibitor; biochemical pActivity 5.97
- DDR1 (discoidin domain receptor tyrosine kinase 1): inhibitor; biochemical pActivity 6.03
- EPHA2 (EPH receptor A2): inhibitor; biochemical pActivity 6.13
- EPHA4 (EPH receptor A4): inhibitor; biochemical pActivity 6.16
- EPHA5 (EPH receptor A5): inhibitor; biochemical pActivity 6.26
- EPHB1 (EPH receptor B1): inhibitor; biochemical pActivity 6.18
- EPHB2 (EPH receptor B2): inhibitor; biochemical pActivity 6.41
- EPHB3 (EPH receptor B3): inhibitor; biochemical pActivity 5.85
- EPHB4 (EPH receptor B4): inhibitor; biochemical pActivity 6.5
- ERCC2 (ERCC excision repair 2, TFIIH core complex helicase subunit): inhibitor; biochemical pActivity 6.69
- FER (FER tyrosine kinase): inhibitor; biochemical pActivity 6.45
- FGFR1 (fibroblast growth factor receptor 1): inhibitor; biochemical pActivity 5.66
- FLT4 (fms related receptor tyrosine kinase 4): inhibitor; biochemical pActivity 6.01
- GAK (cyclin G associated kinase): inhibitor; biochemical pActivity 6.48
- GSK3A (glycogen synthase kinase 3 alpha): inhibitor; biochemical pActivity 6.44
- GSK3B (glycogen synthase kinase 3 beta): inhibitor; biochemical pActivity 6.36
- HCK (HCK proto-oncogene, Src family tyrosine kinase): inhibitor; biochemical pActivity 6.01
- LCK (LCK proto-oncogene, Src family tyrosine kinase): inhibitor; biochemical pActivity 6.06
- MAPK10 (mitogen-activated protein kinase 10): inhibitor; biochemical pActivity 5.88
- MAPK14 (mitogen-activated protein kinase 14): inhibitor; biochemical pActivity 7.4
- MAPKAPK2 (MAPK activated protein kinase 2): inhibitor; biochemical pActivity 8.15
- MARK2 (microtubule affinity regulating kinase 2): inhibitor; biochemical pActivity 5.8
- MARK3 (microtubule affinity regulating kinase 3): inhibitor; biochemical pActivity 5.75
- NLK (nemo like kinase): inhibitor; biochemical pActivity 6.71
- NUAK1 (NUAK family kinase 1): inhibitor; biochemical pActivity 5.94
- PAK4 (p21 (RAC1) activated kinase 4): inhibitor; biochemical pActivity 6.14
- PIP4K2C (phosphatidylinositol-5-phosphate 4-kinase type 2 gamma): inhibitor; biochemical pActivity 5.92
- PKN1 (protein kinase N1): inhibitor; biochemical pActivity 5.84
- PKN3 (protein kinase N3): inhibitor; biochemical pActivity 6.0
- PLK4 (polo like kinase 4): inhibitor; biochemical pActivity 6.12
- PRKAA1 (protein kinase AMP-activated catalytic subunit alpha 1): inhibitor; biochemical pActivity 6.2
- PRKAA2 (protein kinase AMP-activated catalytic subunit alpha 2): inhibitor; biochemical pActivity 5.89
- PRKACA (protein kinase cAMP-activated catalytic subunit alpha): inhibitor; biochemical pActivity 5.77
- PRKAG1 (protein kinase AMP-activated non-catalytic subunit gamma 1): inhibitor; biochemical pActivity 6.05
- PRKAG2 (protein kinase AMP-activated non-catalytic subunit gamma 2): inhibitor; biochemical pActivity 5.98
- PTK2 (protein tyrosine kinase 2): inhibitor; biochemical pActivity 6.36
- PTK2B (protein tyrosine kinase 2 beta): inhibitor; biochemical pActivity 6.42
- PTK6 (protein tyrosine kinase 6): inhibitor; biochemical pActivity 5.86
- RET (ret proto-oncogene): inhibitor; biochemical pActivity 6.24
- RIPK2 (receptor interacting serine/threonine kinase 2): inhibitor; biochemical pActivity 6.25
- RPS6KA6 (ribosomal protein S6 kinase A6): inhibitor; biochemical pActivity 6.33
- SIK2 (salt inducible kinase 2): inhibitor; biochemical pActivity 6.16
- SRC (SRC proto-oncogene, non-receptor tyrosine kinase): inhibitor; biochemical pActivity 6.02
- STK10 (serine/threonine kinase 10): inhibitor; biochemical pActivity 5.69
- TNK2 (tyrosine kinase non receptor 2): inhibitor; biochemical pActivity 6.43
- YES1 (YES proto-oncogene 1, Src family tyrosine kinase): inhibitor; biochemical pActivity 6.12

Compound: SB-223132
